# positive regulation of coagulation

Organism: Homo sapiens
Source: Harmonizome dataset GO Biological Process Annotations 2025
Set type: biological process
Association: gene-biological process associations from curated gene annotations
Measurement: association by literature curation

Any process that activates or increases the frequency, rate or extent of coagulation. (Gene Ontology, GO_0050820)

Genes (14):
ANGPT1 ANGPT2 APOH EMILIN1 EMILIN2 ENPP4 F12 F2R HPSE SERPINE1 SERPINF2 ST3GAL4 THBS1 TTF2

Link: http://amigo.geneontology.org/amigo/term/GO:0050820
